Disease: ectrodactyly, ectodermal dysplasia, and cleft lip-palate syndrome 3
Species: Mus musculus
Database: Alliance of Genome Resources disease annotations
Description: An EEC syndrome characterized by autosomal dominant inheritance of absence of the central parts of the hands and feet, resulting in split-hand/foot malformation, ectodermal dysplasia, and cleft lip with or without cleft palate that has material basis in heterozygous mutation in the TP63 gene on chromosome 3q28.
Identifier: DOID:0060783
Synonyms: EEC3; EEC Syndrome 3
Parent terms: is a EEC syndrome; is a Congenital Foot Deformities; is a Congenital Hand Deformities
Evidence codes: IEA electronic annotation; TAS traceable author statement

Associated genes (1):
- Trp63 (transformation related protein 63): implicated, TAS (Trp63<tm3Aam>) PMID:23775923; TAS (Trp63<tm2Brd>) PMID:10227293; TAS (Trp63<tm1Fmc>) PMID:10227294; 1 more | implicated via orthology, IEA based on TP63 (Hsa)
